SKNMC
Homo sapiens, Harmonizome dataset CCLE Cell Line Gene Mutation Profiles

Set type: cell line
Association: gene-cell line associations by mutation of gene in cell line
Measurement: gene mutation by hybrid capture sequencing

Genes (62):
AAK1 ADAM28 ADAMTS19 ADGRG4 AKAP12 AKAP9 ALPK1 ALPK2 AURKC BIRC2 CEP43 CHD1 CLTCL1 CNTN6 COQ8A CREB3L2 DAPK2 DRD2 EP300 EPHA6 ETV1 FGFR3 FLI1 FLT4 FN1
FZD1 GH1 GRIA3 GUCY2C HECW1 HSP90B1 ILK ITPR2 KLK7 KMT2A LRP1B MAF MAML3 MAP3K14 MECOM MLLT6 NCAM1 NPR1 NR1H2 OBSCN PAX3 PDK4 PIK3R1 PIKFYVE PIP5K1A
PRKDC PTPRU RAPGEF2 RB1 RECQL4 SFPQ STK25 STK31 TRPS1 TTN UBR5 VEGFC
